microRNA set: NONHSAG024295
Species: Homo sapiens
Database: miEAA, NPInter precursor

microRNAs (3):
hsa-mir-122 hsa-mir-99a hsa-mir-99b
